Phenotype: gastrulation
Species: Danio rerio
Database: ZFIN single-gene phenotypes, by affected structure or process
Description: A complex and coordinated series of cellular movements that occurs at the end of cleavage during embryonic development of most animals. The details of gastrulation vary from species to species, but usually result in the formation of the three primary germ layers, ectoderm, mesoderm and endoderm.
Identifier: GO:0007369
Parent terms: is a embryonic morphogenesis
Child terms with annotated genes: gastrulation with mouth forming second (88); formation of primary germ layer (27); cell migration involved in gastrulation (70); convergent extension involved in gastrulation (86); mesodermal to mesenchymal transition involved in gastrulation (1); cell-cell adhesion involved in gastrulation (4); mesendoderm migration (9)
Aspect: biological process

Genes whose perturbation gives this phenotype (55):
- arl6 (ARF like GTPase 6): (disrupted) WT + MO4-arl6 ZDB-PUB-131205-1
- bbs1 (Bardet-Biedl syndrome 1): (disrupted) WT + MO1-bbs1 ZDB-PUB-131205-1; (disrupted) WT + MO4-bbs1 ZDB-PUB-131205-1
- bbs10 (Bardet-Biedl syndrome 10): (disrupted) WT + MO1-bbs10 ZDB-PUB-131205-1; (disrupted) WT + MO1-bbs10 ZDB-PUB-160804-5
- bbs12 (Bardet-Biedl syndrome 12): (disrupted) WT + MO1-bbs12 ZDB-PUB-131205-1
- bbs2 (Bardet-Biedl syndrome 2): (disrupted) WT + MO3-bbs2 ZDB-PUB-131205-1; (disrupted) WT + MO4-bbs2 ZDB-PUB-160804-5
- bbs4 (Bardet-Biedl syndrome 4): (disrupted) WT + MO1-bbs4 ZDB-PUB-131205-1; (disrupted) WT + MO6-bbs4 ZDB-PUB-160804-5
- bbs5 (Bardet-Biedl syndrome 5): (disrupted) WT + MO3-bbs5 ZDB-PUB-160804-5; (disrupted) WT + MO1-bbs5 ZDB-PUB-131205-1
- bbs7 (Bardet-Biedl syndrome 7): (disrupted) WT + MO4-bbs7 ZDB-PUB-160804-5; (disrupted) WT + MO1-bbs7 ZDB-PUB-131205-1
- bbs9 (Bardet-Biedl syndrome 9): (disrupted) WT + MO5-bbs9 ZDB-PUB-160804-5; (disrupted) WT + MO3-bbs9 ZDB-PUB-131205-1
- bmb (brambleberry): (disrupted) bmb<p22atuz/p22atuz> (TL) ZDB-PUB-120807-41
- cdk5rap3 (CDK5 regulatory subunit associated protein 3): (decreased rate) AB + MO2-cdk5rap3 ZDB-PUB-110518-46; (decreased rate) AB + MO1-cdk5rap3 ZDB-PUB-110518-46
- cep290 (centrosomal protein 290): (disrupted) WT + MO8-cep290 ZDB-PUB-160804-5
- csk (C-terminal Src kinase): (disrupted) WT + MO1-csk ZDB-PUB-061227-31
- ctnnd2b (catenin delta 2b): (process quality) WT + Mo3-ctnnd2b ZDB-PUB-150326-2
- desi2 (desumoylating isopeptidase 2): (disrupted) TU + MO1-desi2 ZDB-PUB-080616-12
- dkk1b (dickkopf WNT signaling pathway inhibitor 1b): (physical quality of a process) WT + MO3-dkk1b ZDB-PUB-070303-33
- dnaaf1 (dynein axonemal assembly factor 1): (disrupted) WT + MO3-dnaaf1 ZDB-PUB-130425-17
- fgf10b (fibroblast growth factor 10b): (delayed) gz15Tg + MO4-fgf10b ZDB-PUB-141019-4
- gbx1 (gastrulation brain homeobox 1): (delayed) WT + MO1-gbx1 ZDB-PUB-090407-14; (delayed) WT + MO2-gbx1 ZDB-PUB-090407-14
- gnptg (N-acetylglucosamine-1-phosphate transferase subunit gamma): (decreased speed) gnptg<zm00105646Tg/zm00105646Tg> ZDB-PUB-160601-9
- ift140 (intraflagellar transport 140 homolog (Chlamydomonas)): (process quality) WT + MO1-ift140 ZDB-PUB-170721-10
- ift74 (intraflagellar transport 74): (disrupted) WT + MO1-ift74 ZDB-PUB-160804-5; (disrupted) WT + CRISPR1-ift74 ZDB-PUB-160804-5; (disrupted) WT + MO2-ift74 ZDB-PUB-160804-5
- ift88 (intraflagellar transport 88 homolog): (disrupted) WT + MO4-ift88 ZDB-PUB-120905-15
- katnb1 (katanin regulatory subunit B1): (disrupted) katnb1<mh101/mh101>; katnb1<mh102/mh102> ZDB-PUB-141219-3; (disrupted) katnb1<mh103/mh103> ZDB-PUB-141219-3
- kcnb1 (potassium voltage-gated channel subfamily B member 1): (disrupted) kcnb1<sq301/sq301> ZDB-PUB-161013-4
- map4k4 (mitogen-activated protein kinase kinase kinase kinase 4): (disrupted) WT + MO1-map4k4 ZDB-PUB-060703-1
- mapk1 (mitogen-activated protein kinase 1): (disrupted) WT + MO1-mapk1 ZDB-PUB-080501-2
- marcksb (myristoylated alanine-rich protein kinase C substrate b): (process quality) WT + MO1-marcksb ZDB-PUB-130410-29
- mkks (MKKS centrosomal shuttling protein): (disrupted) WT + MO1-mkks ZDB-PUB-131205-1; (disrupted) WT + MO4-mkks ZDB-PUB-131205-1; (disrupted) WT + MO4-mkks ZDB-PUB-160804-5
- mxtx2 (mix-type homeobox gene 2): (disrupted) TU + MO1-mxtx2 ZDB-PUB-120326-3
- nanog (nanog homeobox): (disrupted) TU + MO1-nanog ZDB-PUB-120326-3; (disrupted) TU + MO2-nanog ZDB-PUB-120326-3
- nbas (NBAS subunit of NRZ tethering complex): (disrupted) WT + MO2-nbas ZDB-PUB-110119-26; (disrupted) WT + MO1-nbas ZDB-PUB-110119-26
- pabpc1a (poly(A) binding protein, cytoplasmic 1a): (increased duration) AB + MO1-pabpc1a ZDB-PUB-190811-3; (delayed) AB + MO1-pabpc1a ZDB-PUB-190811-3
- pappab (pregnancy-associated plasma protein A, pappalysin 1b): (decreased rate) WT + MO1-pappab ZDB-PUB-130309-13; (decreased rate) WT + MO2-pappab ZDB-PUB-130309-13
- pcdh17 (protocadherin 17): (process quality) pcdh17<nkz2/nkz2> ZDB-PUB-180809-8
- pigt (phosphatidylinositol glycan anchor biosynthesis, class T): (disrupted) WT + MO1-pigt ZDB-PUB-130605-4; (disrupted) WT + MO2-pigt ZDB-PUB-130605-4
- pou5f3 (POU domain, class 5, transcription factor 3): (disrupted) pou5f3<m793/m793> (AB) ZDB-PUB-080218-29; (delayed) pou5f3<m793/m793> ZDB-PUB-220212-2; (arrested) pou5f3<hi349Tg/hi349Tg> ZDB-PUB-060616-57
- prnpb (prion protein b): (arrested) WT + MO2-prnpb ZDB-PUB-090318-9; (arrested) WT + MO1-prnpb ZDB-PUB-090318-9
- ptenb (phosphatase and tensin homolog B): (disrupted) AB/TU + MO1-ptenb ZDB-PUB-110518-6; (disrupted) AB/TU + MO2-ptenb ZDB-PUB-110518-6
- rhoab (ras homolog gene family, member Ab): (disrupted) WT + MO1-rhoab ZDB-PUB-080825-27
- rnu2: (arrested) WT + MO1-rnu2 ZDB-PUB-071125-18
- rpgrip1l (RPGRIP1 like): (disrupted) WT + MO1-rpgrip1l ZDB-PUB-100105-2
- sdccag8 (SHH signaling and ciliogenesis regulator sdccag8): (disrupted) WT + MO3-sdccag8 ZDB-PUB-160804-5
- sox19b (SRY-box transcription factor 19b): (decreased occurrence) WT + MO4-sox19b ZDB-PUB-120111-3; (delayed) sox19b<m1434/m1434> ZDB-PUB-220212-2; (decreased occurrence) WT + MO5-sox19b ZDB-PUB-120111-3
- sphk2 (sphingosine kinase 2): (delayed) sphk2<wcm2/wcm2> ZDB-PUB-170929-3
- tbp (TATA box binding protein): (arrested) WT + MO1-tbp ZDB-PUB-071210-9
- tmem138 (transmembrane protein 138): (process quality) AB + MO1-tmem138 ZDB-PUB-200522-20
- tmem216 (transmembrane protein 216): (process quality) AB + MO1-tmem216 ZDB-PUB-200522-20
- tnika (TRAF2 and NCK interacting kinase a): (delayed) WT + MO2-tnika ZDB-PUB-060703-1; (delayed) WT + MO3-tnika ZDB-PUB-060703-1
- ttc21b (tetratricopeptide repeat domain 21B): (disrupted) WT + MO2-ttc21b ZDB-PUB-140723-11; (disrupted) WT + MO1-ttc21b ZDB-PUB-140723-11
- ttc8 (tetratricopeptide repeat domain 8): (disrupted) WT + MO2-ttc8 ZDB-PUB-160804-5; (disrupted) WT + MO1-ttc8 ZDB-PUB-131205-1
- wnt11f2 (wnt 11, family member 2): (disrupted) TU + MO2-wnt11f2 ZDB-PUB-080616-12
- xpnpep3 (X-prolyl aminopeptidase 3, mitochondrial): (disrupted) WT + MO1-xpnpep3 ZDB-PUB-100302-5
- ybx1 (Y box binding protein 1): (increased duration) AB + MO4-ybx1 ZDB-PUB-190811-3; (arrested) ybx1<sg8/+> ZDB-PUB-130919-1; (delayed) AB + MO4-ybx1 ZDB-PUB-190811-3; 7 more
- znf281b (zinc finger protein 281b): (delayed) AB/TU + CRISPR2-znf281b ZDB-PUB-240921-5; (delayed) AB/TU + CRISPR1-znf281b ZDB-PUB-240921-5

Further genes annotated to more specific terms (173):
cdh11, ptpn11a, numb, foxh1, has2, s1pr2, lrp5, mapkapk2a, arhgef7b, klf2a, chuk, dhfr, bmp7a, unm_tk215b, unm_ti216d, tnfsf18, disc1, mapk3, rgs3a, mmp14b, dyrk1b, vol, git2a, cxcr4a, cd248b,
sdc2, lzts2a, bmp2b, appb, mcu, smad1, npas4l, npc1, alkbh4, eomesa, sox32, msgn1, tdgf1, dsg2.1, tcf7l1a, unm_ti216c, kwa, cdh2, badb, grk5, kank3, apoc1, vsx1, her5, hwa,
lurap1, ptger4a, smad4a, cdkn1a, hs2st1a, dnaaf11, sdcbp2, wnt8a, megf8, sdc3, mixl1, mib1, porcn, afp4, fzd2, lats1, tab2, flot2a, pcdh18a, sec14l8, s1pr1, arl13b, nphp3, klf2b, iqgap3,
ltb4r, cacnb4a, atrn, ryk, osr1, tdp2b, arnt2, etv5a, csrp1a, ptk7a, med12, vangl2, wee1, gmnn, zeb2a, lpp, kmt2d, mmp14a, mapkap1, cacnb4b, kdm6a, ptgs1, aggf1, swap70b, unm_tc318e,
pfn1, tll1, apoa2, map2k4b, clip1a, def6a, prmt7, fer, aplnra, cyp11a1.1, mcm5, unm_ty236b, nphp4, tut7, ptges, diaph2, katnal2, tbx16, sdc4, slc39a10, satb2, dhx16, casp3a, cyt1, cldne,
dvl3a, cxcl12a, prickle1a, ctnna1, rack1, fdx1, lta4h, chrd, dharma, rab5ab, cthrc1a, sinup, cdt1, ppp1r12a, gdf3, rhov, gpc4, myo1b, snai1b, apela, bcl2l16, cfl1, itgav, cxcl12b, unm_ty40,
sow, epcam, yy1a, dvl2, ift38, dchs1b, socs4, pitx2, ptpra, zeb1b, lats2, wnt5b, alcamb, dsc2l, setdb2, cdh1, smad5, ezrb, ap2a1, mks1, pigp, irf6, snai1a
